Relations of Homo sapiens PCDHA3 in curated interaction databases, through Pathway Commons

PCDHA3 interacts with ABCB9 (IntAct/BioGRID) [PMID 28514442, 33961781]; ABCD4 (IntAct/BioGRID) [PMID 28514442, 33961781]; ABHD6 (IntAct/BioGRID) [PMID 28514442, 33961781]; ATP13A2 (IntAct/BioGRID) [PMID 28514442, 33961781]; ATP2A3 (IntAct/BioGRID) [PMID 28514442, 33961781]; C1orf43 (IntAct/BioGRID) [PMID 28514442]; CBX6 (BioGRID) [PMID 33961781]; CNOT9 (IntAct/BioGRID) [PMID 28514442, 33961781]; CRK (IntAct) [PMID 17474147]; CYP51A1 (IntAct/BioGRID) [PMID 28514442, 33961781]; DHRS7 (IntAct/BioGRID) [PMID 28514442, 33961781]; FAM136A (IntAct/BioGRID) [PMID 28514442]; GAS6 (IntAct/BioGRID) [PMID 28514442, 33961781]; GHDC (IntAct/BioGRID) [PMID 28514442]; KCNT2 (IntAct/BioGRID) [PMID 28514442, 33961781]; LONP2 (BioGRID) [PMID 33961781]; MLYCD (IntAct/BioGRID) [PMID 28514442]; MYCBP2 (IntAct/BioGRID) [PMID 28514442]; NUS1 (IntAct/BioGRID) [PMID 28514442, 33961781]; PCDHA1 (IntAct/BioGRID) [PMID 28514442, 33961781]; PCDHA10 (IntAct/BioGRID) [PMID 28514442, 33961781]; PCDHA11 (IntAct/BioGRID) [PMID 28514442, 33961781]; PCDHA6 (IntAct/BioGRID) [PMID 28514442, 33961781]; PCDHA8 (BioGRID) [PMID 33961781]; PCDHA9 (IntAct/BioGRID) [PMID 28514442, 33961781].
PCDHA3 interacts with PCDHGC4 (IntAct/BioGRID) [PMID 28514442]; PIGA (IntAct/BioGRID) [PMID 28514442]; POP4 (IntAct/BioGRID) [PMID 28514442, 33961781]; RETSAT (IntAct/BioGRID) [PMID 28514442, 33961781]; SLC12A4 (IntAct/BioGRID) [PMID 28514442, 33961781]; SMPD2 (IntAct/BioGRID) [PMID 28514442, 33961781]; TMEM63B (IntAct/BioGRID) [PMID 28514442, 33961781]; TYW1 (IntAct/BioGRID) [PMID 28514442, 33961781].